Organism: Homo sapiens
Source: Enrichr library CellMarker Augmented 2021
Set type: marker genes of a cell type
Resource: http://biocc.hrbmu.edu.cn/CellMarker/

Genes (99):
ABCA1, ADORA3, ANPEP, AQP9, ARHGAP24, ARHGAP31, ARHGEF10L, ARHGEF40, ATP6V1B2, BST1, C1QA, C1QB, CCDC149, CD14, CD300LF, CD68, CEBPD, CHI3L1, CLEC10A, CLEC5A, COL8A2, CSF1R, CST3, CTSB, CYP27A1,
DYSF, EPB41L3, FAM20C, FCGR1A, FCGR1BP, FCGR1CP, FCGRT, GAS7, GPR162, GSN, HCK, HK3, HLX, IFNGR2, IL13RA1, IRAK3, JDP2, KCTD12, KIAA0930, LILRA1, LMO2, LPAR1, LPCAT2, LRP1, LRRK2,
MAFB, MARCO, MNDA, MRAS, MS4A14, MS4A4A, NID1, OSCAR, PID1, PLEKHO2, PSAP, RAB31, RASSF4, RHOQ, RIN2, RNF130, RXRA, SERPING1, SIGLEC1, SIGLEC7, SIRPA, SIRPB2, SLAMF8, SLC15A3, SLC8A1,
SPARC, SPI1, ST3GAL6, STAB1, TFEC, TGFBI, THBD, TIMP2, TLR2, TLR4, TLR8, TMEM127, TMEM176B, TMIGD3, TNFAIP2, TNFAIP6, TNS1, TREM1, TSHZ3, VCAN, VSIG4, ZBTB47, ZNF385A, ZNF516

Gene list: Cardiomyocyte:Pluripotent Stem Cell
